ZNF207 (zinc finger protein 207)
Homo sapiens, ChEA3 tissue library, retina

Content: genes co-expressed with the factor in samples of this tissue

Co-expressed genes (300):
SMAD4, THOC1, MBTD1, ZNF532, LIG3, ZNF397, NOL4, SRSF1, TCF12, ZNF286A, LRRC37A4P, RAB11FIP1P1, MIB1, ATAD5, ZNF594, RPAIN, MUM1, CCP110, LUC7L3, SMG1, TCF4, ZNF559-ZNF177, ZNF551, NCBP3, MTMR4,
ADAMTS18, RELCH, GABPB1, TP53BP1, PIK3C3, SETD6, PAXBP1, KIAA0753, SMARCE1, ASXL3, ZNF69, ZNF559, SPAG9, LRRC37B, POLG2, MYEF2, PPM1D, SMCHD1, TAOK1, VPS13C, ZNF528, USP43, UBE2Q2P2, ARK2C, CEP95,
ZNF154, ZNF276, RTTN, DDX17, ZNF738, ICE2, GOLGA6L9, SFPQ, YPEL1, ERI2, MKS1, SMAD2, ZNF833P, WSB1, PAFAH1B1, ZKSCAN2, OGT, SRSF11, DCTN5, SUZ12P1, ZSCAN2, RBM25, LUC7L, TIA1, CTC-325H20.7,
ZNF887P, SRSF2, ZNF558, POLI, RP11-437B10.1, PIGL, ZNF781, DPY19L3, MSL1, ZNF417, ANKRD10, RNF138, CARD8, GOLGA2P7, VN2R10P, NUDT21, TCP11X2, SRSF6, RBM39, ZNF708, SPIN4, ZNF711, CTDSPL2, MEX3C, MARCHF6,
ELP2, EFCAB13, ZNF266, SREK1, RFX7, IREB2, ILF3, HNRNPH1, DDX39B, MSI2, CH17-258A22.4, NF1, CSPG4P10, DNMT3B, PUM2, RBM26, RRN3P1, RBM41, CTD-2027I19.2, SOCS6, PRPF39, ARGLU1, METTL16, EZH2, SRSF10,
VASH2, WASH5P, PNISR, RBM5, UHRF2, HP1BP3, UBXN7, DDX52, CCDC88A, RP11-152F13.13, RP11-420K14.6, ZIC3, CELF1, PHF6, TMEM170A, MED13, CDH20, NKTR, PCDH19, ZNF778, ZNF300, STXBP4, ZNF84, LRRC28, OSGEP,
IGF2BP1, TTC14, DDX5, CENPV, MTCL2, DMTF1, ZNF443, TTC3, CREBZF, FUBP1, RBMX, NOL11, RNFT1, HNRNPA3, PIAS2, TMTC2, ZSCAN29, ZNF682, DCAF7, FNBP4, ZNF730, HNRNPA2B1, ZNF587B, ZNF846, ZNF235,
CNOT6, TARDBP, PYGO1, RHBDL3, ZMAT1, NPEPPS, LTN1, WSCD1, STX16-NPEPL1, TRA2A, CCDC14, RPGRIP1L, MYO15B, KANSL1, DYNC1LI2, ZNF117, GRIK2, IPO5P1, ZNF43, NINL, HEATR6, RP3-389A20.5, SOX4, SSH2, BNIP3P9,
SYNRG, RP11-15H20.8, H3-3A, ZNF550, RP11-835E18.4, SLC25A36, ANKFY1, TCERG1, HECTD2, EIF4G2, UBTF, ZFP90, CLK1, YTHDC2, GSE1, POGZ, AHSA2P, CBX1, ULK2, ZNF260, FAM76B, ZFC3H1, SRSF5, PRP4K, FNBP1L,
HNRNPU, PARP6, BRD7, MAT2A, TRMT13, FBXO11, STAG3, PDE7A, DACH1, PCDH11X, ZNF24, MEX3A, SETD5, SUPT20H, NXF2B, EML4, RBL2, SON, ZC3H11A, ZNF841, KIAA0408, PTPRZ1, HNRNPK, CNTNAP4, CCNT2,
ZNF586, LMNB1, ZRANB2, CDRT4, ADNP, HNRNPDL, BNIP3P27, SH3GL1P1, NSD3, NAA16, U2SURP, SETBP1, NR2C2, RIBC2, LRRTM2, RNPC3, C2CD5, BNIP3P26, MMD, SMIM17, ZNF280D, INSM1, NUP160, PIAS1, HMGB1,
RALGAPA2, UTP6, NKD1, SLC7A3, RIMKLB, WDR27, GAPDHP37, DHX9, CHD2, MTF2, SUMO2, ZNF45, GTF2IP1, FAM13B, RGL4, NUDT11, MYSM1, ZNF112, FUS, HNRNPA1, RP11-266L9.6, PGAP1, TRIM33, KLF12, ZNF232
